nucleotide transport (GO:0006862)
Mus musculus, miEAA, GO Annotations indirect mature

microRNAs (10):
mmu-miR-129-1-3p, mmu-miR-129-2-3p, mmu-miR-129-5p, mmu-miR-1896, mmu-miR-3064-5p, mmu-miR-3085-3p, mmu-miR-3087-3p, mmu-miR-3110-5p, mmu-miR-3470a, mmu-miR-5125
